Relations of Homo sapiens ADIPOQ in curated interaction databases, through Pathway Commons

ADIPOQ interacts with ACSL3 (BioGRID) [PMID 33961781]; ADIPOR2 (HPRD) [PMID 12802337]; AMIGO1 (IntAct/BioGRID) [PMID 32296183]; APP (BIND); AQP6 (IntAct/BioGRID) [PMID 32296183]; ASGR2 (IntAct/BioGRID) [PMID 32296183]; ATF2 (BIND) [PMID 15546613]; B4GALT5 (BioGRID) [PMID 33961781]; BCL2L13 (IntAct/BioGRID) [PMID 32296183]; BIK (IntAct/BioGRID) [PMID 32296183]; BMP1 (BioGRID) [PMID 33961781]; BMP4 (BioGRID) [PMID 33961781]; BNIP3L (IntAct/BioGRID) [PMID 25910212]; BSND (IntAct/BioGRID) [PMID 32296183]; BTNL9 (IntAct/BioGRID) [PMID 32296183]; C1QL1 (BioGRID) [PMID 33961781]; C1QL4 (BioGRID) [PMID 33961781]; C1QTNF4 (BioGRID) [PMID 33961781]; C1QTNF9 (IntAct) [PMID 19666007]; C1QTNF9B (IntAct) [PMID 19666007]; CAMLG (IntAct/BioGRID) [PMID 32296183]; CCDC107 (IntAct/BioGRID) [PMID 32296183]; CD200R1 (IntAct/BioGRID) [PMID 32296183]; CD79A (IntAct/BioGRID) [PMID 32296183]; CDH13 (HPRD) [PMID 15210937].
ADIPOQ interacts with CEBPA (BIND) [PMID 15588942]; CEBPD (BIND) [PMID 15588942]; CEBPE (BIND) [PMID 15588942]; CHID1 (BioGRID) [PMID 33961781]; CHRD (BioGRID) [PMID 33961781]; CLDN9 (IntAct/BioGRID) [PMID 32296183]; CLEC10A (IntAct/BioGRID) [PMID 32296183]; CLEC2D (IntAct/BioGRID) [PMID 32296183]; CNR2 (IntAct/BioGRID) [PMID 32296183]; COL12A1 (BioGRID) [PMID 33961781]; COL14A1 (BioGRID) [PMID 33961781]; COL18A1 (BioGRID) [PMID 33961781]; COLGALT2 (BioGRID) [PMID 33961781]; COQ9 (IntAct/BioGRID) [PMID 32296183]; CPLX4 (IntAct/BioGRID) [PMID 32296183]; CREB3L1 (IntAct/BioGRID) [PMID 32296183]; CREBBP (BIND) [PMID 15619633]; CYBC1 (IntAct/BioGRID) [PMID 32296183]; DNLZ (BioGRID) [PMID 33961781]; DNMT1 (BIND) [PMID 15688037]; DNMT3A (BIND) [PMID 15688037]; DNMT3B (BIND) [PMID 15688037]; E2F1 (BIND) [PMID 10766737, 11799067]; E2F2 (BIND) [PMID 10766737]; E2F3 (BIND) [PMID 10766737].
ADIPOQ interacts with E2F4 (BIND) [PMID 10766737, 11799067, 15525513, 15782160]; ELP3 (BIND) [PMID 15616580]; EMC10 (BioGRID) [PMID 33961781]; EMC3 (BioGRID) [PMID 33961781]; EMC4 (BioGRID) [PMID 33961781]; ERN1 (BioGRID) [PMID 33961781]; ERP29 (IntAct/BioGRID) [PMID 32296183]; FAM209A (IntAct/BioGRID) [PMID 32296183]; FASN (IntAct/BioGRID) [PMID 32296183]; FCGR1A (IntAct/BioGRID) [PMID 32296183]; FKBP7 (IntAct/BioGRID) [PMID 32296183]; FNDC9 (IntAct/BioGRID) [PMID 32296183]; GPR152 (IntAct/BioGRID) [PMID 32296183]; GPR42 (IntAct/BioGRID) [PMID 32296183]; H3-4 (BIND) [PMID 15619633, 16025112]; H4C1 (BIND) [PMID 15688037]; H4C11 (BIND) [PMID 15688037]; H4C12 (BIND) [PMID 15688037]; H4C13 (BIND) [PMID 15688037]; H4C14 (BIND) [PMID 15688037]; H4C15 (BIND) [PMID 15688037]; H4C16 (BIND) [PMID 15688037]; H4C2 (BIND) [PMID 15688037]; H4C3 (BIND) [PMID 15688037]; H4C4 (BIND) [PMID 15688037].
ADIPOQ interacts with H4C5 (BIND) [PMID 15688037]; H4C6 (BIND) [PMID 15688037]; H4C8 (BIND) [PMID 15688037]; H4C9 (BIND) [PMID 15688037]; HDAC1 (BIND) [PMID 15619633, 15688037]; HDAC2 (BIND) [PMID 15619633]; HDAC3 (BIND) [PMID 15619633]; HDAC4 (BIND) [PMID 15619633]; HDAC5 (BIND) [PMID 15619633]; HES1 (BIND) [PMID 15546612]; HOMER1 (BioGRID) [PMID 33961781]; HSD17B11 (IntAct/BioGRID) [PMID 32296183]; HSPA5 (BioGRID) [PMID 33961781]; HTT (IntAct) [PMID 32814053]; IFNGR2 (IntAct/BioGRID) [PMID 32296183]; JUN (BIND) [PMID 15546613]; KASH5 (IntAct/BioGRID) [PMID 25416956, 25910212]; KAT2B (BIND) [PMID 15616580]; KCNK5 (IntAct/BioGRID) [PMID 32296183]; KEL (IntAct/BioGRID) [PMID 32296183]; KRT25 (BIND) [PMID 15546612]; MECP2 (BIND) [PMID 14633992]; METRN (BioGRID) [PMID 33961781]; METRNL (BioGRID) [PMID 33961781]; MFF (IntAct/BioGRID) [PMID 32296183].
ADIPOQ interacts with MFSD14B (IntAct/BioGRID) [PMID 32296183]; MFSD6 (IntAct/BioGRID) [PMID 32296183]; MRM1 (IntAct/BioGRID) [PMID 32296183]; MS4A3 (IntAct/BioGRID) [PMID 32296183]; MTPAP (BioGRID) [PMID 33961781]; MUC1 (IntAct/BioGRID) [PMID 32296183]; NEMP1 (IntAct/BioGRID) [PMID 32296183]; NMU (BioGRID) [PMID 33961781]; OLFML2A (BioGRID) [PMID 33961781]; P3H3 (BioGRID) [PMID 33961781]; P3H4 (BioGRID) [PMID 33961781]; PDGFB (BioGRID) [PMID 12070119]; PDP1 (BioGRID) [PMID 33961781]; PEX12 (IntAct/BioGRID) [PMID 32296183]; PIAS2 (BIND) [PMID 15580267]; PLOD2 (BioGRID) [PMID 33961781]; POLR2A (BIND) [PMID 15546612]; PRKAA1 (BioGRID) [PMID 33961781]; PROKR2 (IntAct/BioGRID) [PMID 32296183]; PROS1 (BioGRID) [PMID 33961781]; PVR (IntAct/BioGRID) [PMID 32296183]; RBL2 (BIND) [PMID 15525513]; RBPJ (BIND) [PMID 15546612]; REST (BIND) [PMID 15035981]; SCN3B (IntAct/BioGRID) [PMID 32296183].
ADIPOQ interacts with SEH1L (BioGRID) [PMID 33961781]; SGTA (IntAct/BioGRID) [PMID 25416956, 25910212, 31515488, 32296183]; SGTB (IntAct/BioGRID) [PMID 32296183]; SHARPIN (BioGRID) [PMID 33961781]; SIGLEC12 (IntAct/BioGRID) [PMID 32296183]; SLC16A2 (BioGRID) [PMID 32296183]; SLC22A23 (IntAct/BioGRID) [PMID 32296183]; SLC35C2 (IntAct/BioGRID) [PMID 32296183]; SLC35E3 (IntAct/BioGRID) [PMID 32296183]; SLCO1A2 (BioGRID) [PMID 33961781]; SMARCA4 (BIND) [PMID 15035981, 15616580]; SMARCA5 (BIND) [PMID 15616580]; SMARCC2 (BIND) [PMID 15035981]; SP1 (BIND) [PMID 15619633]; SP3 (BIND) [PMID 15619633]; SUPT16H (BIND) [PMID 15546612]; SYAP1 (IntAct/BioGRID) [PMID 32296183]; SYNE4 (IntAct/BioGRID) [PMID 25416956, 25910212, 32296183]; TMEM179B (IntAct/BioGRID) [PMID 32296183]; TMEM237 (IntAct/BioGRID) [PMID 32296183]; TMEM35A (IntAct/BioGRID) [PMID 32296183]; TMPRSS2 (IntAct/BioGRID) [PMID 32296183]; TNFSF14 (IntAct/BioGRID) [PMID 32296183]; TRIM35 (IntAct/BioGRID) [PMID 32296183]; TRIM7 (BioGRID) [PMID 33961781].
ADIPOQ interacts with USP48 (BioGRID) [PMID 36607699]; VHL (BioGRID) [PMID 33961781]; WRNIP1 (BioGRID) [PMID 33961781].
ADIPOQ is in a complex with COLGALT1 (CORUM) [PMID 28428430]; PLOD3 (CORUM) [PMID 28428430].